RP11-371I1.2
Homo sapiens, miEAA, NPInter mature

microRNAs (4):
hsa-miR-106a-3p, hsa-miR-3184-3p, hsa-miR-423-5p, hsa-miR-7-2-3p
